GAD Gene-Disease Associations
Organism: Homo sapiens
Source: Harmonizome
Gene-disease associations curated from genetic association studies

TWNK, MT-TL2, POLG, POLG2, SLC25A4 (ophthalmoplegia, chronic progressive external)
ALS2 (infantile-onset ascending hereditary spastic paralysis; Infantile-onset ascending hereditary spastic paralysis (IAHSP) is a very rare motor neuron disease characterized by severe spasticity of the lower limbs in early life, progression of spasticity to the upper limbs in late childhood, and dysarthria. (Orphanet Rare Disease Ontology, Orphanet_293168))
MTHFR (choline deficiency; dna damage; folic acid deficiency; disease cluster belonging to disease group unknown (Genetic Association Database))
ADRB2 (coronary stenosis; hypercholesterolemia; hypertension; obesity; disease cluster belonging to disease group cardiovascular (Genetic Association Database))
FGA, FGB (myocardial infarction; stroke; thrombosis; disease cluster belonging to disease group cardiovascular (Genetic Association Database))
ACE, FCGR3A, FCGR3B, LTA, TNF (urinary tract infection; A cystitis characterized by a sudden onset or severe symptoms. (Human Disease Ontology, DOID_13148))
MMP1, MPO (lung cancer; asthma; emphysema; bronchitis; pneumonia; hay fever; disease cluster belonging to disease group cancer (Genetic Association Database))
CBS (reduced cbs activity and elevated post-load homocysteine levels; disease cluster belonging to disease group other (Genetic Association Database))
NPY, NPY1R, NPY2R, NPY5R (alcoholism; cocaine-related disorders; substance withdrawal syndrome; disease cluster belonging to disease group chemdependency (Genetic Association Database))
ACE (neutral endopeptidase activity; disease cluster belonging to disease group normalvariation (Genetic Association Database))
P2RY12 (peripheral vascular disease; A vascular disease that is characterized by obstruction of larger arteries not within the coronary, aortic arch vasculature, or brain. (Human Disease Ontology, DOID_341))
ACVRL1, ENG (arteriovenous malformations; liver diseases; telangiectasia, hereditary hemorrhagic; disease cluster belonging to disease group cardiovascular (Genetic Association Database))
IL1B, IL1RN (duodenal ulcer; helicobacter infections; peptic ulcer; stomach ulcer; stomach; ulcer; disease cluster belonging to disease group infection (Genetic Association Database))
NOD2 (crohn disease; crohn's disease; sarcoidosis; disease cluster belonging to disease group immune (Genetic Association Database))
APOE, IL10, TNF (cardiovascular diseases; chronic renal failure; kidney failure, chronic; disease cluster belonging to disease group cardiovascular (Genetic Association Database))
MTHFR (acute lymphocytic leukemia; bone marrow diseases; bone necrosis; edema; osteonecrosis; precursor cell lymphoblastic leukemia-lymphoma; disease cluster belonging to disease group cancer (Genetic Association Database))
MMP3, PON1 (coronary artery disease; diabetes mellitus; hyperlipidemias; hypertension; myocardial infarction; disease cluster belonging to disease group cardiovascular (Genetic Association Database))
HTRA1 (spinal disc degeneration; disease cluster belonging to disease group other (Genetic Association Database))
AIRE (alopecia areata; autoimmune diseases; polyendocrinopathies, autoimmune; disease cluster belonging to disease group immune (Genetic Association Database))
APOE (anticipation, genetic; myocardial ischemia; disease cluster belonging to disease group unknown (Genetic Association Database))
PPARA (type ii diabetic; disease cluster belonging to disease group metabolic (Genetic Association Database))
LDLR (hepatitis c, chronic; remission, spontaneous; disease cluster belonging to disease group infection (Genetic Association Database))
G6PD (glycogen storage disease type i; malaria, falciparum; disease cluster belonging to disease group metabolic (Genetic Association Database))
NOS3 (cerebral circulation; disease cluster belonging to disease group cardiovascular (Genetic Association Database))
CTNNB1 (high exposure to aflatoxin b1.; disease cluster belonging to disease group cancer (Genetic Association Database))
SAA1 (amyloidosis; arthritis, rheumatoid; familial mediterranean fever; disease cluster belonging to disease group metabolic (Genetic Association Database))
CYP2B6, CYP3A5 (prostate cancer; liver function; disease cluster belonging to disease group cancer (Genetic Association Database))
SERPINA1 (bronchiectasis; common variable immunodeficiency; disease cluster belonging to disease group other (Genetic Association Database))
HTR3A, HTR3B, HTR3D, HTR3E (breast neoplasms; mammary neoplasms; nausea; vomiting; disease cluster belonging to disease group cancer (Genetic Association Database))
HLA-DQA1, HLA-DQB1, HLA-DRB1 (insulin response, first phase; insulitis; disease cluster belonging to disease group metabolic (Genetic Association Database))
